# the co-stimulatory signal during t-cell activation

Organism: Homo sapiens
Source: Harmonizome dataset Biocarta Pathways
Set type: pathway
Association: protein-pathway associations from curated pathways
Measurement: association by literature curation

Genes (20):
- CD3D (CD3 delta subunit of T-cell receptor complex)
- CD86 (CD86 molecule)
- TRB (T cell receptor beta locus)
- ICOS (inducible T cell costimulator)
- HLA-DRB1 (major histocompatibility complex, class II, DR beta 1)
- CD28 (CD28 molecule)
- CD80 (CD80 molecule)
- CD3G (CD3 gamma subunit of T-cell receptor complex)
- CD3E (CD3 epsilon subunit of T-cell receptor complex)
- ICOSLG (inducible T cell costimulator ligand)
- PIK3R1 (phosphoinositide-3-kinase regulatory subunit 1)
- GRB2 (growth factor receptor bound protein 2)
- HLA-DRA (major histocompatibility complex, class II, DR alpha)
- PTPN11 (protein tyrosine phosphatase non-receptor type 11)
- CD247 (CD247 molecule)
- PIK3CA (phosphatidylinositol-4,5-bisphosphate 3-kinase catalytic subunit alpha)
- ITK (IL2 inducible T cell kinase)
- LCK (LCK proto-oncogene, Src family tyrosine kinase)
- TRA (T cell receptor alpha locus)
- CTLA4 (cytotoxic T-lymphocyte associated protein 4)

Link: http://cgap.nci.nih.gov/Pathways/BioCarta/h_ctla4Pathway
